Organism: Homo sapiens
Source: GenCC gene-disease validity submissions

Genes (1):
- CHAT (choline O-acetyltransferase): definitive (autosomal recessive, ClinGen) PMID:11172068 PMID:12441053; strong (autosomal recessive, Genomics England PanelApp); strong (autosomal recessive, Labcorp Genetics (formerly Invitae)) PMID:11172068 PMID:12548525

Disease: congenital myasthenic syndrome 6
Identifier: MONDO:0009689
